Organism: Homo sapiens
Source: Probes & Drugs

Targets (7):
- ALDH1A1 (aldehyde dehydrogenase 1 family member A1): biochemical pActivity 4.5
- GAA (alpha glucosidase): biochemical pActivity 4.75
- HPGD (15-hydroxyprostaglandin dehydrogenase): biochemical pActivity 4.5
- KDM4E (lysine demethylase 4E): biochemical pActivity 4.6
- MAPT (microtubule associated protein tau): biochemical pActivity 4.43
- NPSR1 (neuropeptide S receptor 1): biochemical pActivity 5.0
- USP2 (ubiquitin specific peptidase 2): biochemical pActivity 4.9

Compound: PD233265
